Organism: Mus musculus
Source: miEAA, NPInter mature

microRNAs (4):
- mmu-miR-296-3p
- mmu-miR-27a-3p
- mmu-miR-27b-3p
- mmu-miR-142a-3p

microRNA set: Hipk2
